Organism: Homo sapiens
Source: Harmonizome dataset TISSUES Text-mining Tissue Protein Expression Evidence Scores
Set type: tissue
Association: protein-tissue associations from automated text-mining of biomedical literature
Measurement: association by text-mining

Genes (11):
- TFPI (tissue factor pathway inhibitor)
- FGFR2 (fibroblast growth factor receptor 2)
- FGFR1 (fibroblast growth factor receptor 1)
- TNC (tenascin C)
- IGFBP3 (insulin like growth factor binding protein 3)
- IL3 (interleukin 3)
- ABCB1 (ATP binding cassette subfamily B member 1)
- PLG (plasminogen)
- F3 (coagulation factor III, tissue factor)
- CSF2 (colony stimulating factor 2)
- BAX (BCL2 associated X, apoptosis regulator)

Gene set: pleural mesothelioma cell line
